Organism: Mus musculus
Source: miEAA, NPInter mature

microRNAs (1):
- mmu-miR-423-3p

microRNA set: Timm10b
